Organism: Mus musculus
Source: miEAA, miRWalk GO mature

microRNAs (30):
mmu-miR-541-5p mmu-miR-324-3p mmu-miR-200c-3p mmu-miR-17-5p mmu-miR-20b-5p mmu-miR-200b-3p mmu-miR-149-5p mmu-miR-136-5p mmu-miR-340-5p mmu-miR-223-3p mmu-miR-182-5p mmu-let-7b-5p mmu-miR-181a-5p mmu-miR-24-3p mmu-miR-297a-5p mmu-miR-31-5p mmu-miR-16-5p mmu-miR-429-3p mmu-miR-1a-3p mmu-miR-26a-5p mmu-miR-9-5p mmu-miR-93-5p mmu-miR-7b-5p mmu-miR-206-3p mmu-miR-200a-3p
mmu-miR-124-3p mmu-miR-150-5p mmu-miR-15a-5p mmu-miR-425-5p mmu-miR-375-3p

microRNA set: GO0048514 blood vessel morphogenesis
